GAD Gene-Disease Associations
Organism: Homo sapiens
Source: Harmonizome
Gene-disease associations curated from genetic association studies

SLCO1A2, SLCO1B1, SLCO1B3 (mycophenolic acid pharmacokinetics; disease cluster belonging to disease group pharmacogenomic (Genetic Association Database))
CYP2E1, EPHX1, GSTM1, GSTP1, GSTT1 (acrylamide; A member of the class of acrylamides that results from the formal condensation of acrylic acid with ammonia. (Chemical Entities of Biological Interest Ontology, CHEBI_28619))
IL1A, IL1B, IL1RN, IL6, TNF (osteolysis; Osteolysis refers to the destruction of bone through bone resorption with removal or loss of calcium. (Human Phenotype Ontology, HP_0002797))
ALDH2, CCDC63 (drinking behavior; Behaviors associated with the ingesting of water and other liquids; includes rhythmic patterns of drinking (time intervals - onset and duration), frequency and satiety. (Experimental Factor Ontology, EFO_0004315))
IL6 (psychological dimensions; disease cluster belonging to disease group aging (Genetic Association Database))
CYP2C19 (thalidomide metabolites; disease cluster belonging to disease group unknown (Genetic Association Database))
APOE (herpes labialis)
DRD4, SLC6A4 (child behavior; disease cluster belonging to disease group psych (Genetic Association Database))
ESR1 (azoospermia; hypospadias; infertility, male; oligospermia; disease cluster belonging to disease group reproduction (Genetic Association Database))
ACE (hydrocephalus; A cerebral degeneration characterized by an abnormal accumulation of cerebrospinal fluid in the ventricles of the brain, leading to progressive enlargement of the head. (Human Disease Ontology, DOID_10908))
HTR2A (response to clozapine; Any process that results in a change in state or activity of a cell or an organism (in terms of movement, secretion, enzyme production, gene expression, etc.) as a result of a clozapine stimulus. (Gene Ontology, GO_0097338))
ALPL (infantile hypophosphatasia)
LTA, TNF, XK (sinusitis; A paranasal sinus disease involving inflammation of the paranasal sinuses resulting from bacterial, fungal, viral infection, allergic or autoimmune issues. Symptoms can include fever, weakness, fatigue, cough and congestion. There may also be mucus drainage in the back of the throat, called postnasal drip. (Human Disease Ontology, DOID_0050127))
HTR3B (antiemetic treatment outcome; disease cluster belonging to disease group other (Genetic Association Database))
FSHR, ZP1 (invitro fertilization; disease cluster belonging to disease group reproduction (Genetic Association Database))
HEXB (sandhoff disease; OMIM mapping confirmed by DO. [SN]. (Human Disease Ontology, DOID_3323))
BMP2 (osteoporosis; overweight; disease cluster belonging to disease group metabolic (Genetic Association Database))
HBB, UGT1A1 (hemoglobinopathies)
NF1 (uveal melanoma.; A uveal cancer that has_material_basis_in uvea pigment cells. (Human Disease Ontology, DOID_6039))
DRD4, SLC6A4 (externalizing behavior; disease cluster belonging to disease group psych (Genetic Association Database))
VDR (rickets; A bone remodeling disease that has_material_basis_in a vitamin D deficiency in children which results_in softening and deformity located_in bone. (Experimental Factor Ontology, EFO_0005583))
TPMT (kidney transplant; azathioprine toxicity; disease cluster belonging to disease group pharmacogenomic (Genetic Association Database))
SGCE, SGCG, THAP1, TOR1A (dystonia)
KCNS3 (airway hyperresponsiveness; one of the primary characteristics of asthma, characterised by easily triggered increased airway smooth muscle contractility (Experimental Factor Ontology, EFO_0005414))
IL10, TGFB1 (polyarteritis nodosa; wegener granulomatosis; disease cluster belonging to disease group unknown (Genetic Association Database))
IL16 (endometriosis; pain; disease cluster belonging to disease group reproduction (Genetic Association Database))
KCNH2, NOS1AP, RPL21, SCN10A (electrocardiographic traits; disease cluster belonging to disease group cardiovascular (Genetic Association Database))
ADRA1D, ADRB2, ADRB3, IL4, IL4R (interstitial cystitis)
MEFV (secondary and fmf amyloidosis.; disease cluster belonging to disease group other (Genetic Association Database))
COMT (cortisol secretion; The regulated release of cortisol, a steroid hormone that in humans is the major circulating hormone of the cortex, or outer layer, of the adrenal gland. (Gene Ontology, GO_0043400))
